# SCAMP1-AS1

Organism: Homo sapiens
Source: Enrichr library lncHUB lncRNA Co-Expression
Set type: genes whose expression correlates most with the named gene across public RNA-seq samples
Resource: https://amp.pharm.mssm.edu/lnchub/

Genes (100):
- ABHD10 (abhydrolase domain containing 10, depalmitoylase)
- ABHD14A (abhydrolase domain containing 14A)
- ACYP2 (acylphosphatase 2)
- ALKBH7 (alkB homolog 7, RNA demethylase)
- APH1B (aph-1B gamma-secretase subunit)
- ARIH2OS (ARIH2 opposite strand lncRNA)
- AUH (AU RNA binding methylglutaconyl-CoA hydratase)
- BEX2 (brain expressed X-linked 2)
- BNIP1 (BCL2 interacting protein 1)
- C10orf143 (chromosome 10 open reading frame 143)
- C11orf71 (chromosome 11 open reading frame 71)
- C18orf32 (chromosome 18 open reading frame 32)
- C19orf25 (chromosome 19 open reading frame 25)
- C3orf18 (chromosome 3 open reading frame 18)
- CGRRF1 (cell growth regulator with ring finger domain 1)
- CIRBP (cold inducible RNA binding protein)
- COA5 (cytochrome c oxidase assembly factor 5)
- COPRS (coordinator of PRMT5 and differentiation stimulator)
- COX14 (cytochrome c oxidase assembly factor COX14)
- COX7C (cytochrome c oxidase subunit 7C)
- COXFA4 (cytochrome c oxidase associated subunit FA4)
- CYB5D2 (cytochrome b5 domain containing 2)
- DCTN3 (dynactin subunit 3)
- DMAC2L (distal membrane arm assembly component 2 like)
- DNAJC30 (DnaJ heat shock protein family (Hsp40) member C30)
- DUSP28 (dual specificity phosphatase 28)
- ELAC1 (elaC ribonuclease Z 1)
- ELP6 (elongator acetyltransferase complex subunit 6)
- FBXL17 (F-box and leucine rich repeat protein 17)
- FBXL9P (F-box and leucine rich repeat protein 9, pseudogene)
- FIS1 (fission, mitochondrial 1)
- FMC1 (formation of mitochondrial complex V assembly factor 1)
- GABARAPL2 (GABA type A receptor associated protein like 2)
- GATD1 (glutamine amidotransferase class 1 domain containing 1)
- GIN1 (gypsy retrotransposon integrase 1)
- HDHD2 (haloacid dehalogenase like hydrolase domain containing 2)
- ISCA2 (iron-sulfur cluster assembly 2)
- ISCU (iron-sulfur cluster assembly enzyme)
- IVD (isovaleryl-CoA dehydrogenase)
- KAT5 (lysine acetyltransferase 5)
- KBTBD3 (kelch repeat and BTB domain containing 3)
- KGD4 (alpha-ketoglutarate dehydrogenase subunit 4)
- LAMTOR1 (late endosomal/lysosomal adaptor, MAPK and MTOR activator 1)
- LETMD1 (LETM1 domain containing 1)
- LIPT1 (lipoyltransferase 1)
- LYRM9 (LYR motif containing 9)
- MDP1 (magnesium dependent phosphatase 1)
- MED7 (mediator complex subunit 7)
- MICOS13 (mitochondrial contact site and cristae organizing system subunit 13)
- MISO1 (mitochondrial inner membrane subdomain organizer 1)
- MOCS2 (molybdenum cofactor synthesis 2)
- MRPL54 (mitochondrial ribosomal protein L54)
- MRPS33 (mitochondrial ribosomal protein S33)
- MTFR1L (mitochondrial fission regulator 1 like)
- NDFIP1 (Nedd4 family interacting protein 1)
- NDUFA13 (NADH:ubiquinone oxidoreductase subunit A13)
- NDUFA2 (NADH:ubiquinone oxidoreductase subunit A2)
- NDUFA5 (NADH:ubiquinone oxidoreductase subunit A5)
- NDUFB2 (NADH:ubiquinone oxidoreductase subunit B2)
- NDUFB6 (NADH:ubiquinone oxidoreductase subunit B6)
- NDUFS4 (NADH:ubiquinone oxidoreductase subunit S4)
- NICN1 (nicolin 1, tubulin polyglutamylase complex subunit)
- NUDT16L1 (nudix hydrolase 16 like 1)
- PACRG (parkin coregulated)
- PHF1 (PHD finger protein 1)
- PIGBOS1 (PIGB opposite strand 1)
- PIGH (phosphatidylinositol glycan anchor biosynthesis class H)
- PTGR2 (prostaglandin reductase 2)
- RNASEH2C (ribonuclease H2 subunit C)
- SDHAF4 (succinate dehydrogenase complex assembly factor 4)
- SERF1A (small EDRK-rich factor 1A)
- SERF1B (small EDRK-rich factor 1B)
- SERINC4 (serine incorporator 4)
- SKP1 (S-phase kinase associated protein 1)
- SMDT1 (single-pass membrane protein with aspartate rich tail 1)
- SMIM11 (small integral membrane protein 11)
- SMIM11B
- SMIM20 (small integral membrane protein 20)
- SMIM7 (small integral membrane protein 7)
- SNRPN (small nuclear ribonucleoprotein polypeptide N)
- SNURF (SNRPN upstream open reading frame)
- SURF1 (SURF1 cytochrome c oxidase assembly factor)
- TCTA (T cell leukemia translocation altered)
- TEX264 (testis expressed 264, ER-phagy receptor)
- TMEM128 (transmembrane protein 128)
- TMEM129 (transmembrane protein 129, E3 ubiquitin ligase)
- TMEM42 (transmembrane protein 42)
- TMEM8B (transmembrane protein 8B)
- TRAPPC13 (trafficking protein particle complex subunit 13)
- TRMO (tRNA methyltransferase O)
- TXN2 (thioredoxin 2)
- TZMP1 (transition zone microprotein 1)
- UBXN6 (UBX domain protein 6)
- UNC50 (unc-50 inner nuclear membrane RNA binding protein)
- UQCR11 (ubiquinol-cytochrome c reductase, complex III subunit XI)
- WBP1 (WW domain binding protein 1)
- XPA (XPA, DNA damage recognition and repair factor)
- ZBED11 (zinc finger BED-type containing 11)
- ZNF32 (zinc finger protein 32)
- ZNF582 (zinc finger protein 582)
